Set: BIOCARTA_TEL_PATHWAY
Species: Homo sapiens
Database: MSigDB 2026.2.Hs, BioCarta pathways
Description: Telomeres, Telomerase, Cellular Aging, and Immortality. Telomeres, which define the ends of chromosomes, consist of short, tandemly repeated DNA sequences loosely conserved in eukaryotes. Telomerase is a ribonucleoprotein complex ( we only show a few of the components in this illustration) which in vitro recognizes a single-stranded G-rich telomere primer and adds multiple telomeric repeats to its 3-prime end by using an RNA template. Telomerase may also have a role in de novo formation of telomeres. Telomerase has been identified in many cultured cell lines and actively dividing cell types. The active reverse transcriptase component has been identified in teh TERT protein. The presence of this factor determines the availability of the telomerase function. The TERT protein has a high turnover rate and its expression is regulated by factors that promote growth (c-MYC, v-k-ras, Bcl-2 and E6) and inhibiting factors (RB and p53) that promote cell death or that block cell division. It appears that the regulation of active telomerase has many levels and can be inhibited by TEP1 not releasing TERT or by TRF1 which binds the end repeats and prevents access to the chromosome ends. Additional modulation is due to phosphorlyation by PKC and AKT or dephophorylation by PP2A. Wilke et al found that a case of human alpha-thalassemia was caused by a truncation of chromosome 16 that had been healed by the addition of telomeric repeats (TTAGGG)n. Human telomeres consist of many kilobases of (TTAGGG)n together with various associated proteins. Small amounts of these terminal sequences are lost from the tips of the chromosomes during each S phase because of incomplete DNA replication, but de novo addition of TTAGGG repeats by the enzyme telomerase compensates for this loss. Many human cells progressively lose terminal bases with each cell division, a loss that correlates with the apparent absence of telomerase in these cells. There has been considerable interest in the possible relationship between human telomeres and cellular senescence and immortalization. This interest includes the question of a role in the malignant process and the question of the use of telomerase inhibitors as anti-tumor drugs.

Members (17):
MYC TNKS HSP90AA1 TP53 BCL2 RB1 EGFR AKT1 PRKCA PPP2CA XRCC5 TEP1 XRCC6 TERT IGF1R KRAS TERF1
